Organism: Mus musculus
Source: Mouse Genome Informatics, Mammalian Phenotype annotations of single-gene genotypes

Genes whose perturbation gives this phenotype (27):
- Bcl2l11 (BCL2 like 11): Bcl2l11<tm1.1Ast>/Bcl2l11<tm1.1Ast> PMID:18275831
- Cfh (complement component factor h): Cfh<tm1Mbo>/Cfh<tm1Mbo> PMID:12091909
- Lamb2 (laminin, beta 2): Lamb2<tm1Jrs>/Lamb2<tm1Jrs> PMID:7670489
- Fas (Fas cell surface death receptor): Fas<lpr>/Fas<lpr> PMID:18275831
- Crim1 (cysteine rich transmembrane BMP regulator 1): Crim1<Gt(KST264)Byg>/Crim1<Gt(KST264)Byg> PMID:17460146
- Rrm2b (ribonucleotide reductase M2 B (TP53 inducible)): Rrm2b<Gt(OST85254)Lex>/Rrm2b<Gt(OST85254)Lex> PMID:15723268
- urehr1: urehr1/urehr1 PMID:17264314
- Col4a3 (collagen, type IV, alpha 3): Col4a3<tm1Jhm>/Col4a3<tm1Jhm> PMID:24262794; Col4a3<tm1Dec>/Col4a3<tm1Dec> PMID:20197625
- Itga3 (integrin alpha 3): Itga3<tm1Jak>/Itga3<tm1Jak> PMID:8951069
- Lmx1b (LIM homeobox transcription factor 1 beta): Lmx1b<tm1Rjo>/Lmx1b<tm1Rjo> PMID:9590288; Lmx1b<tm1Rjo>/Lmx1b<tm1Rjo> PMID:11956245
- Lama5 (laminin, alpha 5): Lama5<tm3Jhm>/Lama5<tm3Jhm> PMID:16790509
- Myo1e (myosin IE): Myo1e<tm1.1Flv>/Myo1e<tm1.1Flv> PMID:22811491
- Col17a1 (collagen, type XVII, alpha 1): Col17a1<tm1Tiin>/Col17a1<tm1Tiin> PMID:22457199
- Col4a5 (collagen, type IV, alpha 5): Col4a5<tm1Yseg>/Y PMID:15153557; Col4a5<em1Keha>/Y PMID:30582011
- Gne (glucosamine (UDP-N-acetyl)-2-epimerase/N-acetylmannosamine kinase): Gne<tm1Dar>/Gne<tm1Dar> PMID:17549255
- Gstk1 (glutathione S-transferase kappa 1): Gstk1<tm1Pgb>/Gstk1<tm1Pgb> PMID:21826057
- Grm1 (glutamate receptor, metabotropic 1): Grm1<crv4>/Grm1<crv4> PMID:21356376
- Col4a4 (collagen, type IV, alpha 4): Col4a4<bwk>/Col4a4<bwk> PMID:24522496
- Myo9a (myosin IXa): Myo9a<em1Atuf>/Myo9a<em1Atuf> PMID:33412162; Myo9a<em1Atuf>/Myo9a<+> PMID:33412162
- Syk (spleen tyrosine kinase): Syk<tm2.1(ZAP70)Fkfr>/Syk<tm2.1(ZAP70)Fkfr> PMID:22728826
- Vegfa (vascular endothelial growth factor A): Vegfa<tm1Pec>/Vegfa<tm1Pec> PMID:12039984
- Foxc2 (forkhead box C2): Foxc2<tm1Miu>/Foxc2<tm1Miu> PMID:16498405
- Col4a1 (collagen, type IV, alpha 1): Col4a1<tm1.1Ics>/Col4a1<tm1.1Ics> PMID:26260163; Col4a1<tm1.1Ics>/Col4a1<+> PMID:26260163
- Pdss2 (prenyl (solanesyl) diphosphate synthase, subunit 2): Pdss2<kd>/Pdss2<kd> PMID:16120817
- Cd151 (CD151 antigen): Cd151<tm1Nki>/Cd151<tm1Nki> PMID:17015618; Cd151<tm1Lka>/Cd151<tm1Lka> PMID:18787104
- Actn4 (actinin alpha 4): Actn4<tm1Mrpk>/Actn4<tm1Mrpk> PMID:12782671
- Nphs2 (nephrosis 2, podocin): Nphs2<tm1Antc>/Nphs2<tm1Antc> PMID:14701729

Further genes annotated to more specific terms (16):
- Gdnf (glial cell line derived neurotrophic factor)
- a (nonagouti)
- Clec2h (C-type lectin domain family 2, member h)
- Gprc5a (G protein-coupled receptor, family C, group 5, member A)
- E2f2 (E2F transcription factor 2)
- Rtn3 (reticulon 3)
- Ins2 (insulin II)
- Ddr1 (discoidin domain receptor family, member 1)
- Lep (leptin)
- Pkn1 (protein kinase N1)
- Ager (advanced glycosylation end product-specific receptor)
- Bbs10 (Bardet-Biedl syndrome 10)
- Mtss1 (MTSS I-BAR domain containing 1)
- Wt1 (WT1 transcription factor)
- Smad3 (SMAD family member 3)
- Rhpn1 (rhophilin, Rho GTPase binding protein 1)

Phenotype: abnormal renal glomerulus basement membrane morphology
any structural anomaly of the layer of extracellular matrix that lies between the endothelium of the glomerular capillaries and the podocytes of the inner or visceral layer of the Bowman capsule; it is a fusion of the endothelial cell and podocyte basal laminas and acts as a physical barrier and an ion-selective filter
Identifier: MP:0011348
Synonyms: abnormal GBM morphology; abnormal glomerular basement membrane morphology; abnormal glomerulus basement membrane morphology; abnormal kidney glomerulus basement membrane morphology
Parent terms: is a abnormal renal corpuscle morphology
Child terms with annotated genes: abnormal renal glomerulus basement membrane thickness (30)
